Organism: Macaca mulatta
Source: Gene Ontology annotations
Aspect: biological process
Evidence codes: IEA electronic annotation

Genes annotated directly (1):
- PDGFRB (platelet derived growth factor receptor beta): involved in, IEA

GO term: cell migration involved in coronary angiogenesis
The orderly movement of a cell from one site to another that will contribute to the formation of new blood vessels in the heart from pre-existing blood vessels.
Identifier: GO:0060981
Parent terms: is a cell migration involved in heart development; part of angiogenesis involved in coronary vascular morphogenesis
